Organism: Nakaseomyces glabratus CBS 138
Source: Gene Ontology annotations
Aspect: cellular component
Evidence codes: IDA direct assay; ISO sequence orthology

Genes annotated directly (1):
- RPR1: part of, IDA PMID:1705011; IDA PMID:15987816; ISO PMID:12527359

GO term: mitochondrial ribonuclease P complex
A ribonuclease P complex located in the mitochondrion of a eukaryotic cell, where it catalyzes the 5' endonucleolytic cleavage of precursor tRNAs to yield mature tRNAs. The subunit composition of mitochondrial ribonuclease P complexes varies between species. The complex contains a single RNA molecule and a single protein molecule in yeast (PMID:12045094), but comprises three proteins and lacks an RNA component in humans.
Identifier: GO:0030678
Synonyms: mitochondrial RNase P complex
Parent terms: is a ribonuclease P complex; is a mitochondrial protein-containing complex
